Organism: Schizosaccharomyces pombe
Source: PomBase single-locus phenotype annotations

Genes whose perturbation gives this phenotype (1):
- skp1 (SCF ubiquitin ligase complex subunit Skp1): skp1-A7 (amino_acid_mutation, Not assayed or wild type, microscopy) PMID:15147872

Phenotype: abnormal nuclear membrane biogenesis involved in mitosis
A cell phenotype observed in the vegetative growth phase of the life cycle in which the biogenesis of nuclear membrane that normally forms part of mitosis is abnormal.
Identifier: FYPO:0005811
Synonyms: abnormal membrane addition to the nuclear membrane during division; abnormal nuclear membrane biogenesis involved in mitosis during vegetative growth; abnormal nuclear membrane biogenesis involved in mitotic nuclear division
Parent terms: is a abnormal membrane organization during vegetative growth; is a abnormal cellular process during vegetative growth; is a abnormal mitotic cell cycle process
